Pitt-Hopkins-like syndrome 2
Drosophila melanogaster, Alliance of Genome Resources disease annotations

A syndromic intellectual disability characterized by developmental delay and intellectual disability with many patients also displaying infantile hypotonia and autistic features that has material basis in compound heterozygous or homozygous mutation in the NRXN1 gene on chromosome 2p16.3.

Identifier: DOID:0111332
Synonyms: NRXN1-RELATED SEVERE NEURODEVELOPMENTAL DISORDER-MOTOR STEREOTYPIES-CHRONIC CONSTIPATION-SLEEP-WAKE CYCLE DISTURBANCE; PTHSL2
Parent terms: is a autosomal recessive disease; is a syndromic intellectual disability; is a Pitt-Hopkins syndrome
Evidence codes: IEA electronic annotation

Associated genes (1):
- Nrx-1 (Neurexin 1): implicated via orthology, IEA based on NRXN1 (Hsa)
